regulation of exit from mitosis (GO:0007096)
Drosophila melanogaster, FlyEnrichr library GO Biological Process GeneRIF

Set type: genes linked to the term through PubMed papers that mention both

Genes (17):
192347 BubR1 cal1 Cdk1 Cenp-C cg Cks30A cmet cnn CycA dap dlg1 eya gammaTub37C pim pros so
